Organism: Mus musculus
Source: Mouse Genome Informatics, Mammalian Phenotype annotations of single-gene genotypes

Genes whose perturbation gives this phenotype (7):
- Alox5ap (arachidonate 5-lipoxygenase activating protein): Alox5ap<tm1Jdm>/Alox5ap<tm1Jdm> PMID:9091585
- Cysltr2 (cysteinyl leukotriene receptor 2): Cysltr2<tm1Ykn>/Cysltr2<tm1Ykn> PMID:15328359
- Hpgd (hydroxyprostaglandin dehydrogenase 15 (NAD)): Hpgd<tm1Bhk>/Hpgd<tm1Bhk> PMID:15542609
- Pla2g10 (phospholipase A2, group X): Pla2g10<Gt712Lex>/Pla2g10<Gt712Lex> PMID:17403936
- Ptger4 (prostaglandin E receptor 4 (subtype EP4)): Ptger4<tm1Bhk>/Ptger4<tm1Bhk> PMID:12208866
- Ptges (prostaglandin E synthase): Ptges<tm1Aki>/Ptges<tm1Aki> PMID:15140897
- Slco2a1 (solute carrier organic anion transporter family, member 2a1): Slco2a1<tm1.2Vsch>/Slco2a1<tm1.2Vsch> PMID:20083684

Further genes annotated to more specific terms (19):
Apc, Mmp9, Fads2, Xpa, Fads1, Dusp1, Nos3, Lepr, Lpar3, Alox5, Apoe, Ptgs1, Ptgir, Acsl4, Ptgis, Ptgdr2, Abcc4, Ptgs2, Ptges3

Phenotype: abnormal prostaglandin level
anomaly in the amount in the body of any of a class of mediators with effects of vasodilation, vasoconstriction, and smooth muscle stimulation
Identifier: MP:0009811
Parent terms: is a abnormal lipid level
Child terms with annotated genes: increased prostaglandin level (13); decreased prostaglandin level (13)
